Highly expressed in Skeletal muscle cell
Homo sapiens, miEAA, Cellular miRNAome Highly expressed mature

microRNAs (11):
hsa-let-7f-5p hsa-miR-26a-5p hsa-let-7a-5p hsa-miR-21-5p hsa-miR-127-3p hsa-miR-100-5p hsa-miR-10b-5p hsa-miR-191-5p hsa-miR-22-3p hsa-miR-92a-3p hsa-miR-222-3p
